# PMC7674452-41598 2020 76891 MOESM1 ESM.xlsx-Enrichment Down-Reg genes-Unnamed 15

Organism: Homo sapiens
Source: Enrichr library Rummagene signatures
Set type: gene sets mined from supplementary tables of open-access papers
Resource: https://rummagene.com/

Labelled down (32):
ATP5F1B, MMD, ACP2, PSMC2, TUBB3, PPIA, APC, ATP6V1C1, MKRN4P, NDUFV2, ATP6V1B2, ATP6V0E2, YWHAH, MKRN1, PRKACB, PSMD2, MAPK1, PFKM, TPI1, GNB1, ATP6V1G2, MED7, MAPK8, PSMB7, COX7A2L,
SMS, PSMD1, CAMK2G, UCHL1, ATP6V0A1, SCN3B, MFN2

Study: PMC7674452
